Gene set: PMC2780838__F1
Species: Homo sapiens
Database: Harmonizome dataset PFOCR Pathway Figure Associations 2023
Description: The complement cascade (Pathway Figure Optical Character Recognition, )
Study: PMC2780838
Link: https://pfocr.wikipathways.org/figures/PMC2780838__F1.html
Set type: pathway

Genes (12):
CR1 C2 C4A C4B MASP2 C9 C3 C1S C7 MASP1 C6 C5
